# Aplastic/hypoplastic toenail

Organism: Homo sapiens
Source: Human Phenotype Ontology gene annotations

Absence or underdevelopment of the toenail.

Genes with this phenotype in their diseases (27):
- ACD (ACD shelterin complex subunit and telomerase recruitment factor): Dyskeratosis congenita (ORPHA:1775, frequent)
- ARHGAP31 (Rho GTPase activating protein 31): Adams-Oliver syndrome (ORPHA:974, occasional)
- CKAP2L (cytoskeleton associated protein 2L): Filippi syndrome (ORPHA:3255, frequent)
- CTC1 (CST telomere replication complex component 1): Dyskeratosis congenita (ORPHA:1775, frequent)
- DKC1 (dyskerin pseudouridine synthase 1): Dyskeratosis congenita (ORPHA:1775, frequent)
- DLL4 (delta like canonical Notch ligand 4): Adams-Oliver syndrome (ORPHA:974, occasional)
- DOCK6 (dedicator of cytokinesis 6): Adams-Oliver syndrome (ORPHA:974, occasional)
- EOGT (EGF domain specific O-linked N-acetylglucosamine transferase): Adams-Oliver syndrome (ORPHA:974, occasional)
- GDF5 (growth differentiation factor 5): fibular hypoplasia and complex brachydactyly (OMIM:228900)
- GPC4 (glypican 4): Keipert syndrome (ORPHA:2662, frequent)
- KCNH1 (potassium voltage-gated channel subfamily H member 1): Temple-Baraitser syndrome (ORPHA:420561, frequent)
- NHP2 (NHP2 ribonucleoprotein): Dyskeratosis congenita (ORPHA:1775, frequent)
- NOG (noggin): multiple synostoses syndrome 1 (OMIM:186500)
- NOP10 (NOP10 ribonucleoprotein): Dyskeratosis congenita (ORPHA:1775, frequent)
- NOTCH1 (notch receptor 1): Adams-Oliver syndrome (ORPHA:974, occasional)
- NPM1 (nucleophosmin 1): Dyskeratosis congenita (ORPHA:1775, frequent)
- PARN (poly(A)-specific ribonuclease): Dyskeratosis congenita (ORPHA:1775, frequent)
- RBPJ (recombination signal binding protein for immunoglobulin kappa J region): Adams-Oliver syndrome (ORPHA:974, occasional)
- RTEL1 (regulator of telomere elongation helicase 1): Dyskeratosis congenita (ORPHA:1775, frequent)
- SHOX (SHOX homeobox): Léri-Weill dyschondrosteosis (ORPHA:240, very frequent)
- SMARCA2 (SWI/SNF related BAF chromatin remodeling complex subunit ATPase 2): blepharophimosis-impaired intellectual development syndrome (OMIM:619293, 4/11)
- TERC (telomerase RNA component): Dyskeratosis congenita (ORPHA:1775, frequent)
- TERT (telomerase reverse transcriptase): Dyskeratosis congenita (ORPHA:1775, frequent)
- TINF2 (TERF1 interacting nuclear factor 2): Dyskeratosis congenita (ORPHA:1775, frequent)
- TYMS (thymidylate synthetase): Dyskeratosis congenita (ORPHA:1775, frequent)
- USB1 (U6 snRNA biogenesis phosphodiesterase 1): Dyskeratosis congenita (ORPHA:1775, frequent)
- WRAP53 (WD repeat containing antisense to TP53): Dyskeratosis congenita (ORPHA:1775, frequent)

Further genes annotated to more specific terms (92):
AFF4, APC, ARID1A, ARID1B, ARID2, ATP6V1B2, BAZ1B, BCR, BUD23, CLIP2, COL11A1, COL7A1, CPT2, CRKL, CTNNB1, DNAJC30, DOT1L, DPF2, DPH1, DPH2, DSP, DYNC2LI1, EBF3, EIF4H, EIF5A,
ELN, ERI1, EVC, EVC2, EZH2, FGFR1, FKBP6, FTO, GLI1, GTF2I, GTF2IRD1, GTF2IRD2, HOXA13, HRAS, INPPL1, JUP, KCNN3, KDM1A, KRT14, KRT5, LIMK1, LRP4, MAPK1, MED16, METTL27,
MSX1, NCF1, NECTIN4, NSD1, ODC1, PIGF, POLR1A, PORCN, PPP1CB, PPP2R5D, PRKACA, PRKACB, PTBP1, RFC2, RIPK4, SCO2, SET, SHANK3, SHOC2, SLC35D1, SMARCA4, SMARCB1, SMARCC2, SMARCD1, SMARCE1,
SOX11, SOX4, STX1A, SUZ12, TBC1D24, TBL2, TBX3, TBX4, TCTN3, TELO2, TMEM270, UBAP2L, VPS37D, WLS, WNT7A, ZIC3, ZMYM2

Identifier: HP:0010624
Synonyms: Absent/small toenails; Absent/underdeveloped toenails; Aplastic/hypoplastic toenails; Hypoplastic-absent toenails
Parent terms: is a Aplasia/Hypoplasia of the nails; is a Abnormal toenail morphology
Child terms with annotated genes: Hypoplastic toenails (82); Absent toenail (20)
